Organism: Homo sapiens
Source: DisGeNET, curated associations
Class: Disease or Syndrome

Associated genes (5):
- CAT (catalase): score 0.30; CTD; 1 papers
- MPO (myeloperoxidase): score 0.30; CTD; 1 papers
- NFE2L2 (NFE2 like bZIP transcription factor 2): score 0.30; CTD; 1 papers
- TP53 (tumor protein p53): score 0.30; CTD; 2 papers
- KEAP1 (kelch like ECH associated protein 1): score 0.30; CTD; 1 papers

Disease: Keratosis Blennorrhagica
UMLS: C0022594
